# GDP biosynthetic process

Organism: Danio rerio
Source: Gene Ontology annotations
Aspect: biological process
Evidence codes: IBA biological aspect of ancestor

The chemical reactions and pathways resulting in the formation of GDP, guanosine 5'-diphosphate.

Genes annotated directly (1):
- guk1a (guanylate kinase 1a): involved in, IBA

Identifier: GO:0046711
Synonyms: GDP anabolism; GDP biosynthesis; GDP formation; GDP synthesis
Parent terms: is a purine ribonucleotide biosynthetic process; is a purine ribonucleoside diphosphate biosynthetic process; is a GDP metabolic process
